Cell type: Myeloid progenitor cell, Undefined
Species: Mus musculus
Database: CellMarker 2.0
Cell Ontology: CL:0000839
Papers: Bhlhe40 and Bhlhe41 transcription factors regulate alveolar macrophage self-renewal and identity. The EMBO journal 2019 (PMID 31414712)
Tissue: Undefined
Condition: normal

Marker genes (2):
- Cd34 (CD34 antigen): experiment (PMID 31414712)
- c‐Kit: experiment (PMID 31414712)
